muscle cell of A1-7 lateral longitudinal muscle 1
Drosophila melanogaster, Alliance of Genome Resources curated wild-type expression

Any muscle cell (FBbt:00005074) that is part of some A1-7 lateral longitudinal muscle 1 (FBbt:00058428).

Identifier: FBbt:00000600
Synonyms: A1-7 LL1 cell; A1-7 pl2 cell; muscle cell of A1-7 pleural longitudinal 2
Parent terms: is a muscle cell of lateral longitudinal muscle 1; is a A1-7 longitudinal muscle cell; is a ISN innervated muscle cell of A1-7; part of A1-7 lateral longitudinal muscle 1

Genes expressed here (8):
- Csp (Cysteine string protein): (third instar larval stage, immunohistochemistry) PMID:27232889
- Ip6k (Inositol hexakisphosphate kinase): (third instar larval stage, in situ reporter)
- kn (knot): (embryonic stage 11, immunohistochemistry) PMID:22200594; (embryonic stage 11, in situ reporter) PMID:22200594
- Kr (Kruppel): (embryonic stage 15, immunohistochemistry) PMID:22200594; (embryonic stage 11, immunohistochemistry) PMID:22200594
- l(3)H94 (lethal (3) H94): (embryonic stage 16, in situ reporter) PMID:9331349; (embryonic stage 17, in situ reporter) PMID:9331349; 3 more
- nau (nautilus): (embryonic stage 11, immunohistochemistry) PMID:22200594
- sd (scalloped): (embryonic stage 16, immunohistochemistry) PMID:23389965
- vg (vestigial): (embryonic stage 15, immunohistochemistry) PMID:22200594
